Organism: Homo sapiens
Source: ChEA3 tissue library, colon
Content: genes co-expressed with the factor in samples of this tissue

Co-expressed genes (300):
PIRT, LMOD1, PRIMA1, POPDC2, SLC24A3, MORN5, SSPN, CNGA3, NGB, PLN, ATP1A2, PRICKLE2, HAND2, TCEAL2, CADM3, AOC3, VIPR2, MYL9, FHL1, CASQ2, C3orf80, FXYD6, EPHA7, ZNF404, TACR2,
CSPG4, ILK, GFOD3P, LRRC7, CLVS2, ERLEC1P1, TNNI3K, RBMY2NP, GNAO1, KCNN3, TMEM35A, AC097374.2, CYP4F24P, ANGPTL1, CELF6, NEXN, SYNM, KIAA1614, CHRNA3, CTD-2285G11.1, HSPB8, RP11-266K4.1, RAI2, MTURN, MEIS1,
CCDC179, SERTM2, PRELP, USP9YP14, DLGAP2, GOLGA2P8, RP4-777O23.3, PCP4, DPP6, ZNF337, PZP2P, ACTG2, KIZ, ARHGEF25, GUCY1A2, SORBS1, OR8T1P, OR5AH1P, RFPL1, NR2E3, CLEC20A, ZNF536, AC007875.2, BPIFB9P, RGS5,
KIF28P, SPOCK3, KCNMA1, CSPG4P11, RBPMS, ZNF883, RPSAP41, RP11-755J8.1, CTXN2, KCNA1, AC144568.4, NUP210P3, PHF24, JAZF1, ATE1OSP, PGM5, RP11-106M3.2, RP11-295P9.13, RP11-248C1.3, HSFY2, CCDC192, RP11-822E23.6, CAPN3, VPS11, RP11-403I13.4,
AC213203.1, ZFP92, GABARAPL3, DEFB109D, ZNF705EP, AC090958.5, CTD-2207L17.1, HCG22, AC004381.8, RP11-119D9.4, MAMDC2, KCNMB1, AC016582.2, RP11-303G3.6, GPR79P, ACOT6, AC007283.4, ENPP7P2, NBPF5P, CTC-295J13.3, PARP4P3, DEFB109B, C4orf50, SPDYE18, AC131097.4,
BBOF1, RP11-369J21.13, DASS-23B5.1, GIMD1, ZNF839P1, AC244489.1, CTD-2649C14.1, AGAP10P, RP11-481L19.3, DEFB131A, RP11-481L19.2, RP11-157L3.6, OR2A1, RP11-382B18.5, OR5BK1P, ENPP7P3, RP13-210D15.4, HMGN2P38, RP11-204M4.2, RP11-262H14.11, NPTX1, GLUD1P6, PPP1R2P1, RP11-885B4.2, CSPG4P13,
AP005242.1, GRIFIN, HMGN2P47, GPRASP1, OR52H2P, RP1-172N19.1, TRGV1, RP11-15B24.3, ENPP7P7, IFITM4P, RP13-210D15.9, RP3-511B24.5, RP11-84A14.6, SULT1A3, MOXD2P, ZNF512, RP11-403I13.9, CTD-2313N18.7, RBPMS2, RNF126P1, SPINK7, ANTXRLP1, RP11-1221G12.2, AC130709.1, DEFB109A,
AC009120.3, CLDN34, RP11-433C9.3, ENPP7P4, TDH, RP11-23J9.7, FAM25G, CSPG4P5, CEACAM20, KCNK4, AP002884.2, PGBD4P3, RP3-465N24.5, AC007228.8, SMPX, OR5BT1P, FAM238A, CPLX3, CYP4A26P, AC025263.3, RP11-508N22.9, PDZK1P1, UBE2Q2P11, HMGN2P35, KRTAP5-11,
AC005779.2, PFN1P3, RP11-690I21.3, PPP1R12B, XX-FW81066F1.2, RP11-96C23.11, RBFOX1, C5orf67, PTP4A1P6, ULK4P2, TPBGL, FAM25BP, RP11-586K12.13, CEP164P1, FAM90A2P, RP11-141C7.5, RP4-614O4.11, AC018804.6, ADAM20P1, RP11-402G3.5, ZNF705A, RP11-12A20.11, SPARCL1, ATP2B4, PFN1P4,
PRSS51, RP11-404P21.9, TTC36, BP-2171C21.2, PINK1, MRPL35P3, RPL13P6, NPIPA8, NKX2-2, STRIP1, RPS21P4, RP11-343C2.7, PGA5, MGAM2, RP11-574K11.31, OR52V1P, HMGB1P35, CACNB2, LINC00674, IP6K3, BAALC, FAM25A, MRPS6P2, RP11-74M13.5, RP11-403P17.5,
RAB28P5, PPP1R2P2, RP11-553K23.2, RP11-727A23.8, KRT6C, ENPP7P1, ZNF550, CALR4P, RP11-100G15.12, RP11-231C14.6, BMS1P3, PFN1P6, FADS2B, OR14A2, CDC50CP, ABCB1, MT1CP, BMS1P7, BMS1P2, ETDB, MED28P7, MSRB3, GOLGA8M, RP11-440I14.4, CA3,
AC114737.3, RP11-23J9.6, HMGN2P27, AC055876.1, SLC6A21P, RP11-98L12.2, RP11-214K3.25, UOX, SMIM10L2B, RP11-474N8.9, RAB40AL, RP11-141C7.2, ZCCHC18, CPXM2, RP5-937E21.8, RP11-192I24.1, CR848007.2, RP11-206L10.8, UBE2L2, COL6A4P2, GS1-124K5.8, FLRT1, RP11-343C2.9, RP11-182J1.14, ST3GAL1P1

Transcription factor: PHOX2B (paired like homeobox 2B)
